Disease: retinitis pigmentosa 67
Species: Homo sapiens
Database: GenCC gene-disease validity submissions
Identifier: MONDO:0014256

Genes (1):
- NEK2 (NIMA related kinase 2): limited (autosomal recessive, Ambry Genetics); limited (unknown, Labcorp Genetics (formerly Invitae)) PMID:24043777; limited (autosomal recessive, G2P) PMID:24043777; moderate (autosomal recessive, PanelApp Australia) PMID:24043777
